Organism: Homo sapiens
Source: miEAA, MNDR precursor

microRNAs (147):
- hsa-let-7a-1
- hsa-let-7a-2
- hsa-let-7a-3
- hsa-let-7b
- hsa-let-7c
- hsa-let-7d
- hsa-let-7f-1
- hsa-let-7f-2
- hsa-let-7i
- hsa-mir-1-1
- hsa-mir-1-2
- hsa-mir-101-1
- hsa-mir-101-2
- hsa-mir-103a-1
- hsa-mir-103a-2
- hsa-mir-103b-1
- hsa-mir-103b-2
- hsa-mir-105-1
- hsa-mir-105-2
- hsa-mir-1233-1
- hsa-mir-1233-2
- hsa-mir-124-1
- hsa-mir-124-2
- hsa-mir-124-3
- hsa-mir-125b-1
- hsa-mir-125b-2
- hsa-mir-126
- hsa-mir-128-1
- hsa-mir-128-2
- hsa-mir-1285-1
- hsa-mir-1285-2
- hsa-mir-129-1
- hsa-mir-129-2
- hsa-mir-1302-1
- hsa-mir-1302-2
- hsa-mir-1302-3
- hsa-mir-1302-4
- hsa-mir-1302-5
- hsa-mir-1302-6
- hsa-mir-1302-7
- hsa-mir-1302-8
- hsa-mir-133a-1
- hsa-mir-133a-2
- hsa-mir-135a-1
- hsa-mir-135a-2
- hsa-mir-138-1
- hsa-mir-138-2
- hsa-mir-143
- hsa-mir-145
- hsa-mir-153-1
- hsa-mir-153-2
- hsa-mir-155
- hsa-mir-16-1
- hsa-mir-16-2
- hsa-mir-181a-1
- hsa-mir-181a-2
- hsa-mir-181b-1
- hsa-mir-181b-2
- hsa-mir-192
- hsa-mir-194-1
- hsa-mir-194-2
- hsa-mir-195
- hsa-mir-196a-1
- hsa-mir-196a-2
- hsa-mir-199a-1
- hsa-mir-199a-2
- hsa-mir-19b-1
- hsa-mir-19b-2
- hsa-mir-21
- hsa-mir-218-1
- hsa-mir-218-2
- hsa-mir-23a
- hsa-mir-23b
- hsa-mir-24-1
- hsa-mir-24-2
- hsa-mir-26a-1
- hsa-mir-26a-2
- hsa-mir-29a
- hsa-mir-29b-1
- hsa-mir-29b-2
- hsa-mir-30c-1
- hsa-mir-30c-2
- hsa-mir-3130-1
- hsa-mir-3130-2
- hsa-mir-3179-1
- hsa-mir-3179-2
- hsa-mir-3179-3
- hsa-mir-320b-1
- hsa-mir-320b-2
- hsa-mir-320c-1
- hsa-mir-320c-2
- hsa-mir-320d-1
- hsa-mir-320d-2
- hsa-mir-329-1
- hsa-mir-329-2
- hsa-mir-376a-1
- hsa-mir-376a-2
- hsa-mir-378d-1
- hsa-mir-378d-2
- hsa-mir-450a-1
- hsa-mir-450a-2
- hsa-mir-509-1
- hsa-mir-509-2
- hsa-mir-509-3
- hsa-mir-512-1
- hsa-mir-512-2
- hsa-mir-513a-1
- hsa-mir-513a-2
- hsa-mir-514a-1
- hsa-mir-514a-2
- hsa-mir-514a-3
- hsa-mir-515-1
- hsa-mir-515-2
- hsa-mir-516a-1
- hsa-mir-516a-2
- hsa-mir-516b-1
- hsa-mir-516b-2
- hsa-mir-518a-1
- hsa-mir-518a-2
- hsa-mir-519a-1
- hsa-mir-519a-2
- hsa-mir-521-1
- hsa-mir-521-2
- hsa-mir-526a-1
- hsa-mir-526a-2
- hsa-mir-548a-1
- hsa-mir-548a-2
- hsa-mir-548a-3
- hsa-mir-548d-1
- hsa-mir-548d-2
- hsa-mir-550a-1
- hsa-mir-550a-2
- hsa-mir-550a-3
- hsa-mir-550b-1
- hsa-mir-550b-2
- hsa-mir-629
- hsa-mir-7-1
- hsa-mir-7-2
- hsa-mir-7-3
- hsa-mir-9-1
- hsa-mir-9-2
- hsa-mir-9-3
- hsa-mir-92a-1
- hsa-mir-92a-2
- hsa-mir-941-1
- hsa-mir-941-3
- hsa-mir-941-4

microRNA set: Ulcerative colitis
